Gene list: TAF6L
Species: Homo sapiens
Database: Harmonizome dataset Pathway Commons Protein-Protein Interactions
Description: TAF6-like RNA polymerase II, p300/CBP-associated factor (PCAF)-associated factor, 65kDa. Initiation of transcription by RNA polymerase II requires the activities of more than 70 polypeptides. The protein that coordinates these activities is transcription factor IID (TFIID), which binds to the core promoter to position the polymerase properly, serves as the scaffold for assembly of the remainder of the transcription complex, and acts as a channel for regulatory signals. TFIID is composed of the TATA-binding protein (TBP) and a group of evolutionarily conserved proteins known as TBP-associated factors or TAFs. TAFs may participate in basal transcription, serve as coactivators, function in promoter recognition or modify general transcription factors (GTFs) to facilitate complex assembly and transcription initiation. This gene encodes a protein that is a component of the PCAF histone acetylase complex and structurally similar to one of the histone-like TAFs, TAF6. The PCAF histone acetylase complex, which is composed of more than 20 polypeptides some of which are TAFs, is required for myogenic transcription and differentiation. [provided by RefSeq, Jul 2008] (NCBI Entrez Gene Database, 10629)
Link: http://www.ncbi.nlm.nih.gov/gene/10629
Set type: interacting protein
Association: protein-protein associations from low-throughput or high-throughput protein-protein interaction data
Measurement: association by data aggregation

Genes (46):
AASDHPPT, ATXN7L2, ATXN7L3, ATXN7L3B, CNOT1, CNOT10, CREBBP, DEDD, ENY2, H3C15, H3C2, KAT2A, KAT2B, KIF7, KLHL23, MYC, MYOG, PASK, POFUT2, PREPL, SF3B3, SGF29, SIRT1, SND1, SOX2,
STX11, SUPT20H, SUPT3H, SUPT7L, TADA1, TADA2A, TADA2B, TADA3, TAF10, TAF12, TAF2, TAF4, TAF5, TAF5L, TAF6, TAF9, TRRAP, UBC, USP22, USP27X, VCP
